Organism: Homo sapiens
Source: Harmonizome dataset GO Biological Process Annotations 2015
Set type: biological process

Genes (17):
IFNG, ADIPOQ, BMP7, PAX8, FLCN, GREM1, TACSTD2, SIX1, BMP4, WT1, SHH, CITED1, HNF1B, PAX2, OSR1, GATA3, STAT1

Gene set: negative regulation of kidney development
Any process that decreases the rate, frequency or extent of kidney development. Kidney development is the process whose specific outcome is the progression of the kidney over time, from its formation to the mature structure. The kidney is an organ that filters the blood and excretes the end products of body metabolism in the form of urine. (Gene Ontology, GO_0090185)
Link: http://amigo.geneontology.org/amigo/term/GO:0090185
